Rupicapra pyrenaica: curated Gene Ontology annotations
Source: UniProt-GOA
Evidence codes: ISS sequence or structural similarity

mitochondrial inner membrane (cellular component, GO:0005743)
- MT-CYB (Cytochrome b): located in, ISS
